Organism: Homo sapiens
Source: Enrichr library Orphanet Augmented 2021
Set type: genes associated with a disease
Resource: http://www.orphadata.org/

Genes (102):
ACIN1, ADAR, AFF1, ARID1A, ARID1B, ARID2, ATXN7, BAZ2A, BCOR, BIRC6, BRD1, BTAF1, CDK12, CHD2, CHD8, CICP14, CREBBP, DDX17, DICER1, DIDO1, DNHD1, EP300, EP400, FAM193A, GTF2IP12,
HECTD4, HELZ, HIVEP1, HTT, HUWE1, KANSL1, KAT6A, KDM2A, KDM3B, KDM5C, KDM6A, KDM6B, KMT2A, KMT2B, KMT2C, KMT2D, LATS1, LENG8, MAML1, MED12, MED13L, MSL2, MYSM1, NCOA2, NIPBL,
NPIPB3, NR2C2, NSD1, NUP153, NUTM2D, NUTM2G, OGT, PCNX1, PDPK2P, PHF12, PHF8, POGZ, POLR2A, POM121, PRR12, PRR14L, RBM33, SCAF8, SETD1B, SETD2, SETD5, SIN3A, SMCR8, SMG1, SON,
SP1, SPDYE16, SPEN, SRCAP, SRRM2, TAF1, TCF20, TET3, TNKS2, TRAPPC10, TRRAP, TSSK4, UBN2, UBR4, UBR5, USP24, USP34, VPS13D, WNK1, YLPM1, ZBTB40, ZFYVE26, ZNF417, ZNF592, ZNF609,
ZXDC, ZZEF1

Gene set: Kabuki syndrome ORPHA:2322
